Organism: Homo sapiens
Source: DSigDB
Evidence: text mining of abstracts

Genes named with it (9):
- AKR1B1 (aldo-keto reductase family 1 member B): PMID 19799905, 24293191, 24293191, 22661176, 22661176, 22860010
- ALB (albumin): PMID 23075761, 21348390, 20371083, 24770663, 23428588, 21345452
- CFD (complement factor D): PMID 22076418, 20717617, 22319340, 20664866, 19687787
- CYLD (CYLD lysine 63 deubiquitinase): PMID 19810720, 22818988, 22852404, 21981448, 22398580, 20223472
- CYP2C8 (cytochrome P450 family 2 subfamily C member 8): PMID 24501322, 24770663, 21295126, 21295126, 21295126, 21295126
- HLA-DQB3 (major histocompatibility complex, class II, DQ beta 3): PMID 22980832, 22137782, 21565350, 25034615, 22947180, 22822670
- KRT6B (keratin 6B): PMID 21853193, 21096702, 24433790, 24817053, 23936402
- MAFD2 (major affective disorder 2): PMID 22428808, 21463378, 21558944, 23329247, 20647638, 21959398
- SLC25A20 (solute carrier family 25 member 20): PMID 21565350, 25034615, 23158328, 20875808, 23140750, 22761147

Compound: OCTAMETHYLTRISILOXANE
